Organism: Homo sapiens
Source: miEAA, GO Annotations indirect mature

microRNAs (1):
- hsa-miR-124-3p

microRNA set: adrenomedullin binding (GO:1990409)
